Cephalosporin C
Homo sapiens, Probes & Drugs

Targets (11):
- BLM (BLM RecQ like helicase): biochemical pActivity 4.55
- FTSI: antagonist
- KDM4E (lysine demethylase 4E): biochemical pActivity 4.55
- LMNA (lamin A/C): biochemical pActivity 8.4
- MAPT (microtubule associated protein tau): biochemical pActivity 5.12
- PBP1B: inhibitor
- PBP2A: inhibitor
- PBP3: inhibitor
- PBPA: inhibitor
- PENA: inhibitor
- TDP1 (tyrosyl-DNA phosphodiesterase 1): biochemical pActivity 4.6
